NONHSAG034919
Homo sapiens, miEAA, NPInter mature

microRNAs (2):
- hsa-miR-4458
- hsa-miR-4500
